Relations of Homo sapiens MCTS1 in MSigDB transcription factor motif sets, through Pathway Commons

MCTS1 has its expression controlled by ELF2; ELK1; ETS1; ETS2; FOXF2; FOXJ1; GATA1; GATA2; GATA3; GFI1; GTF2A1; GTF2A2; LEF1; LMO2; MECOM; MEIS1; MSX1; PAX2; PAX4; PBX1; POU2F1; PRRX2; RREB1; SP1; STAT6.
MCTS1 has its expression controlled by VSX1.